Gene set: HS934T
Species: Homo sapiens
Database: Harmonizome dataset CCLE Cell Line Gene Expression Profiles
Description: disease: malignant melanoma (Cell Line Ontology, CLO_0004238)
Set type: cell line
Association: gene-cell line associations by differential expression of gene across cell lines
Measurement: gene expression by microarray

High expression (208):
C11orf87, RGMB, SNX9, CLIC4, EPG5, CCL13, COL6A2, LRP1, RNH1, ELN, ADCY4, LPAR1, KCNK2, COMP, ACAN, MKX, HAS2, CRLF1, SYNE1, IQGAP3, LAMA2, COL12A1, PLPP3, GREM2, PRG4,
LNPK, SLC8A1, SOCS5, MIR100HG, RCN3, PRELP, TRH, GREM1, SPTBN1, TIMP3, SH2D4A, IGFBP4, ITGBL1, MEOX2, NFATC4, SCUBE3, CLMP, ABI3BP, LTBP2, TBX18, CAVIN1, EBF2, DDR2, PENK, RABGEF1,
DDAH1, ADAM12, HSPB7, ADAMTS2, DOK5, FGF2, FBN1, FAM20A, LMNA, LHFPL2, HAS1, METRNL, VASN, COPZ2, CLEC14A, ANPEP, RAB3B, RAB23, COL6A3, PODN, COL6A1, DCN, PEAK1, LOC100507165, RPS6KA2,
HERC4, CPEB2, SERTAD2, CMKLR2, LINC00619, NXNL2, SULF1, FCRLB, MYPN, MEDAG, ARHGAP21, CCDC89, MFAP5, ARSB, SEPTIN11, SBSN, ENG, LMO7, FGF7, PRRX1, PLCD1, CORO1C, SFRP4, LRRN4CL, DGKI,
NPR3, MARCKS, PDLIM5, PRRX2, JCAD, SCFD2, PKD2, HSPB6, OLFML1, ESM1, FGF5, CPXM2, MEGF6, KRTAP1-5, MYO1C, ZNF469, MXRA7, CTSK, HECW2, C2CD2, SCRG1, RUFY2, ENTPD5, ANXA5, BMERB1,
APPL2, RECK, SPIN1, SGMS2, AK5, SCN8A, SLIT2, SLC30A4, ROCK2, HSPG2, PRR16, MYO1B, PTX3, PLAC9, THY1, LOXL2, LAMC1, CALU, ZNF295-AS1, ATP2B4, CLEC3B, THBS4, ENPP1, YWHAH, GPX8,
OLFML2B, EHD2, GAS6, CKAP4, UBE2Q2, CD59, NEGR1, TMEM47, FLNC, WDR1, LOX, TEX36, NKAPL, DOCK5, BMPER, ANXA2P1, NR1D2, RASSF8, CALHM2, EFEMP2, CTSB, PRUNE2, GDF5, CERCAM, SLC9D1,
MSRB3, CYB5R3, PCDH18, ANXA2P3, MT1M, ZNF575, CD248, SYNC, FLRT2, TRAM2, OSR1, SEMA7A, VGLL3, B4GALT1, PAMR1, MOXD1, BST1, TMEM200A, MAB21L2, DRAP1, F2RL2, TK2, COL1A2, SNTB2, MRAP2,
COL8A2, SGCB, HHIP, ISLR, DSEL, CTSL, EYA2, MRGPRF

Low expression (257):
IQCC, UPK3A, SCGB1A1, MAPKAPK5-AS1, ZNF436-AS1, LORICRIN, CTXN1, DAPL1, ANKRD45, ABHD12B, BRME1, MGAT5B, B4GALT3, MTFP1, TP73, FAM217B, CLVS1, LYLDT1, TRPV6, KCNH6, EPHB6, LOC100289098, KCNH8, DNAH17, MATK,
COA5, POLR2H, CD1E, SCARB1, MS4A4A, PRMT3, DHRS13, MYO3B, CYRIB, TMEM186, IGLV6-57, TRAPPC6A, OTUD7A, HRH2, TPD52L3, LOC284837, SSTR2, ZSCAN32, KNG1, MUC4, OR7C2, FUT5, LINC00852, MEX3A, PAIP2,
TSEN54, FLJ13224, CYP4Z1, CHD7, DUSP13B, DHTKD1, LOC100506302, WNT10B, CERS1, VPREB3, FAM162A, PDX1, CSTF3, NDUFB9, PARVG, CYBB, KAT2A, RPS6KL1, ZNF707, PLA2G10, CELA2A, MTMR7, LGALS12, PPP1R1B, SLC2A4,
IL31RA, LRRC4C, NKX2-8, DSG1, ECH1, HPSE2, DGCR5, TCP10L, CADM4, MYL1, SCN10A, TIGD4, F12, DGKD, MAPK4, PRUNE1, FAM171A2, PET117, RCE1, PRPSAP2, FPR3, SLC25A53, LOC100506557, CELA2B, CRHR1,
CLASRP, MARVELD3, EXOSC5, DTNB, LOC100506236, NECAB3, ENTREP2, PPARGC1B, LOC100507316, TIMCC, LOC554206, LY6G6E, GLIPR1L1, SLAMF7, DPH2, KIFC2, DENND1C, NDUFB4, NR1I3, SPAM1, MMAB, DUS4L, LINC00458, DNAH2, SNAPC5,
SWSAP1, SPEN-AS1, KCNJ13, UPB1, PDIA2, SYNGR2, SURF1, IMPG1, STAMBP, EXOC6, KCNG2, ARX, SPTBN2, DPH7, OR5AK4P, AKAP1, P2RX3, RNF44, P2RX2, RASAL3, TIGD5, KDR, RAB3A, PSMD4, NTHL1,
FLAD1, OR10H1, COX5A, B3GNT7, TP53AIP1, UBAC2-AS1, ZSWIM1, ATP2B3, WDR86, LPCAT3, TMEM205, TPPP2, ATP1A1-AS1, HEATR9, SLC37A4, MRM1, HLA-DMB, KANK3, RAB3C, SEPTIN4, NDUFAB1, DLL4, LOC100287576, MSI2, PDCD2L,
NT5C3A, ANP32A, TMEM132A, DRD1, HDAC1, MTCP1, MYOG, SURF2, SNORA71B, NDUFB5, ZNF692, GRM1, STAC3, TMEM270, HR, DCXR, SLCO5A1, MYCN, APC2, NMRK2, PLS1, HHLA2, PGS1, ZSCAN2, FER1L5,
SNAI3, AHCY, SEMA4G, DOCK8-AS1, FLJ32154, KLHL31, LOC100507599, FABP2, MIF4GD, FAM228A, TAAR3P, ADAM8, ZNF7, CHRNA5, PODXL2, SBK1, ALOX12, RPAIN, TULP1, FETUB, LOC100147773, ANO2, LOC285000, DAPK2, MGAT3,
CCDC181, PLXNB3, SECISBP2, CDK5RAP1, FAM117B, RIPPLY2, CDCA7, SCGN, ASB2, LCK, MRPS30, MRS2, LOC100128239, COX7C, LOC100289361, FKBP4, PARD6A, ZMYND15, IL5, POLR1H, TRIM31, EIF2B5, LINC00051, ASPNAT, C14orf93,
LINC02716, INHA, MAPK15, TEC, PCSK2, REPIN1, NFKBIE
